# PMC7719282-mmc15.xlsx-CRA002390 down-Geneid

Organism: Homo sapiens
Source: Enrichr library Rummagene signatures
Set type: gene sets mined from supplementary tables of open-access papers
Resource: https://rummagene.com/

Labelled down (592):
A2M, ABCB1, ACTN3, ADAM22, ADAM23, ADAMTS1, ADGRB2, ADGRG5, AGAP1, AGBL3, AGFG2, AJAP1, AJM1, AK5, AKAP12, AKAP5, AKR1C1, AKR1C2, AKR1C3, AKR1C4, AKT3, ALOX15, AMOT, ANGPTL6, ANK3,
ANKRD12, ANKS6, AOC1, APBA1, APBB1, APOLD1, ARHGAP33, ARHGEF25, ARHGEF38, ARID4B, ARL4C, ARL4D, ARVCF, ASNS, ASPRV1, ATP1A3, ATP5MG, ATP5MGL, AUTS2, B3GALT2, B3GAT1, B4GALNT3, B4GALNT4, BCL11B, BCL9L,
BEGAIN, BFSP1, BMERB1, BMPR1A, BTG2, C8G, CA11, CA8, CABP4, CACNA2D2, CACNG6, CACNG8, CAMK2N1, CAMP, CARD11, CARNS1, CASS4, CATSPERG, CBX7, CCDC102A, CCDC136, CCDC184, CCDC85C, CCL28, CCN3,
CCR3, CCR9, CD2, CD200R1, CD200R1L, CD247, CD320, CD34, CD3E, CD40LG, CD6, CDHR1, CDHR3, CDKN1C, CEP126, CEP43, CEP78, CFAP36, CFAP45, CFAP92, CFH, CHI3L1, CHIC1, CHRNE, CHSY3,
CILP, CKB, CLCF1, CLDND2, CLEC18A, CLEC18B, CLEC18C, CLIC5, CMTM2, COL13A1, COL18A1, COL6A2, COLGALT2, COQ10A, CORO6, CPA3, CRIP2, CRISP3, CROCC2, CRY1, CRYBG2, CSRP2, CST7, CTSF, CWF19L2,
CXCL1, CXCL2, CXCL3, CXCL5, CXCL6, CXCR1, CXCR2, DBH, DEFA5, DENND11, DENND2B, DHRS3, DIXDC1, DMPK, DMRTC2, DNAH10, DNAJB1, DOK4, DPYSL4, DRAXIN, DTHD1, DUSP2, DYRK2, EBF4, EDARADD,
EFHC2, EFNA5, EGR3, EID3, ENO2, ENPP3, ENPP5, EPB41L4A, EPHB1, EPHX4, ERBB2, ESR2, ESRP2, ETS1, EXOSC6, EXPH5, F2RL2, FAM131B, FAM169A, FAM43A, FAT4, FCGR3A, FCGR3B, FCRL6, FEZ1,
FGF9, FGFRL1, FHAD1, FHL1, FRMPD3, G0S2, GAS1, GATA2, GATA3, GCC2, GCNT4, GDF11, GIMAP7, GK5, GKAP1, GLB1L2, GLI1, GLI3, GNAL, GPR153, GPR171, GPR68, GPX2, GRAMD1C, GRIP1,
GSC, GSTA1, GSTA2, GSTA3, GSTA5, GSTM1, GSTM2, GSTM5, GZMB, GZMH, GZMM, H1-4, HABP4, HCAR2, HCAR3, HDC, HEATR4, HECTD2, HIVEP2, HKDC1, HLA-DQB1, HLA-DQB2, HOMER1, HPCAL4, HRH4,
HSD17B3, HYAL1, HYDIN, ID3, IFNG, IGFBP3, IGIP, IKZF2, IL17C, IL2RB, IL5RA, IL7R, IQCN, IRGM, ISM1, ITGB8, ITM2A, JADE2, JAKMIP1, JAKMIP2, JUND, KANK3, KBTBD7, KIF19, KIF21A,
KIF21B, KIF3A, KIF5C, KIR2DL1, KIR2DL2, KIR2DL3, KIR2DL4, KIR2DL5A, KIR2DL5B, KIR2DP1, KIR2DS1, KIR2DS2, KIR2DS3, KIR2DS4, KIR2DS5, KIR3DL1, KIR3DL2, KIR3DL3, KIR3DP1, KIR3DS1, KIRREL3, KIT, KLF12, KLF2, KLKB1,
KLRB1, KLRG1, KNDC1, KRT2, KRT23, KRT5, KRT72, KRTCAP3, KY, LAMA2, LBH, LGALS9, LGALS9B, LGALS9C, LGR6, LIM2, LITAF, LLGL2, LMTK3, LRATD2, LRFN2, LRFN3, LRIG1, LRRC43, LRRC56,
LTBP4, LTF, LYPD2, MAB21L2, MAF, MAGEE1, MAP1B, MAP9, MARCHF9, MARCKSL1, MATK, MGAT4A, MIB2, MKRN3, MLF1, MME, MMP23B, MNDA, MORC4, MPHOSPH8, MS4A2, MSC, MTERF2, MUC16, MUC6,
MYBL1, MYBPH, MYH11, MYO16, MYO3B, MYO6, NAA80, NAP1L2, NAP1L3, NCALD, NCR1, NCR3, NEBL, NECTIN1, NECTIN3, NEO1, NEURL1, NEXMIF, NFATC2, NHERF1, NKG7, NMT2, NMUR1, NOG, NRXN2,
NSG1, NSMCE3, NTN1, NTN4, NTRK1, NUAK1, NUTM2A, NUTM2B, NUTM2D, NUTM2E, NUTM2F, NUTM2G, ODAD1, OLR1, ORM1, ORM2, OSM, P3H4, PALS2, PARD6B, PATJ, PBXIP1, PCBP4, PDGFD, PDIA2,
PDZD4, PER3, PFN2, PGGHG, PGLYRP1, PGM2L1, PHEX, PHF1, PHF24, PHLDB2, PITPNC1, PKD2L2, PLCD1, PLCL1, PLEKHA1, PLEKHA5, PLEKHG3, PLEKHH2, PLXNA3, PLXNA4, PMAIP1, PODN, PPFIA3, PPM1N, PPP1R16B,
PPP1R35, PPP2R2B, PRDM8, PRF1, PRKCH, PRKCQ, PROCR, PRR5L, PRSS23, PRSS33, PRSS57, PSIP1, PTCH1, PTGDR, PTGDR2, PTGDS, PTGS2, PTK7, PTPN4, PTPRS, PURA, PYHIN1, PZP, RAB11FIP4, RAB11FIP5,
RADX, RAI14, RAPGEF6, RAPSN, RASAL3, RBFOX2, RBKS, RBM14, RBM14-RBM4, RGMB, RGS17, RHEBL1, RHOBTB3, RNF144A, RNF17, RNF43, RORA, RPS6KA5, RPUSD2, RRAS2, RSF1, RUNX3, RXFP4, S1PR5, SAMD10,
SAMD3, SARDH, SBK1, SBSPON, SCAI, SCT, SELENOM, SEMA4C, SEMA5A, SFI1, SFN, SFTPD, SGCD, SGPP1, SGSM1, SH2D1B, SH2D2A, SHISAL2A, SIGIRR, SIGLEC14, SIGLEC5, SKAP1, SLC1A7, SLC25A29, SLC30A4,
SLC35F3, SLC45A3, SLC45A4, SLC4A4, SLC4A7, SLPI, SMAD7, SMAD9, SMIM18, SMYD3, SORBS2, SOX13, SOX8, SPATA21, SPEF2, SPOCK2, SPON2, SPTLC3, SRSF12, ST8SIA1, ST8SIA6, STAT4, SVIP, SYCE1L, SYDE2,
SYNE1, SYNE2, SYT5, SYTL1, SYTL2, SYTL3, TBC1D10C, TBC1D19, TBX21, TFDP2, TGFBR3, TGM3, TIGD3, TJP3, TKTL1, TLE2, TM4SF19, TMEM117, TMEM182, TMEM238, TMEM273, TMEM45B, TMEM63C, TMEM67, TMIE,
TNFRSF10A, TNFRSF10B, TNFRSF10C, TNFRSF10D, TNRC6C, TOPORS, TOX, TPM2, TPPP, TPSAB1, TPSB2, TRIM50, TSEN54, TSHZ1, TSHZ2, TSPAN2, TSPOAP1, TSPYL1, TSPYL4, TSPYL6, TTC16, TTC22, TTC39B, TTC9, UGT2B10,
UGT2B11, UGT2B15, UGT2B17, UGT2B28, UGT2B4, UGT2B7, USP51, UST, VLDLR, VTN, WHRN, WNT1, WNT10B, WNT7A, XCL1, XCL2, YES1, YPEL1, ZAP70, ZBTB20, ZC3H13, ZCCHC12, ZCCHC18, ZDHHC11, ZDHHC11B,
ZEB1, ZFP82, ZFPM1, ZFYVE28, ZMAT4, ZNF266, ZNF329, ZNF365, ZNF561, ZNF562, ZNF574, ZNF775, ZNF830, ZNF831, ZNF853, ZXDA, ZXDB

Study: PMC7719282
